# regulation of transcription by RNA polymerase III (GO:0006359)

Organism: Drosophila melanogaster
Source: FlyEnrichr library GO Biological Process GeneRIF
Set type: genes linked to the term through PubMed papers that mention both

Genes (9):
- 192347
- AGO2 (Argonaute 2)
- Dcr-2 (Dicer-2)
- Max (Max)
- Myc (Myc)
- Pbp45 (PSEA-binding protein 45kD)
- Pbp49 (PSEA-binding protein 49kD)
- pros (prospero)
- RNaseP:RNA (Ribonuclease P RNA)
